Relations of Homo sapiens TYROBP in curated interaction databases, through Pathway Commons

TYROBP interacts with ALG11 (BioGRID) [PMID 33961781]; ATP12A (BioGRID) [PMID 33961781]; ATP13A1 (BioGRID) [PMID 33961781]; ATP13A3 (BioGRID) [PMID 33961781]; ATP1A3 (BioGRID) [PMID 33961781]; ATP2B4 (BioGRID) [PMID 33961781]; BRI3BP (BioGRID) [PMID 33961781]; CD300C (IntAct) [PMID 22291008]; CD300E (HPRD) [PMID 15557162]; CD300H (IntAct) [PMID 26221034]; CD300LD (IntAct) [PMID 22291008]; CD47 (BioGRID) [PMID 33961781]; CDC45 (BioGRID) [PMID 33961781]; CIB1 (BioGRID) [PMID 33961781]; CLEC5A (HPRD) [PMID 10449773]; CNNM4 (BioGRID) [PMID 33961781]; COPG2 (BioGRID) [PMID 33961781]; CTPS2 (BioGRID) [PMID 33961781]; CXCL6 (BioGRID) [PMID 9830044]; CYFIP2 (BioGRID) [PMID 33961781]; CYP24A1 (BioGRID) [PMID 33961781]; DAD1 (BioGRID) [PMID 33961781]; DNM1 (BioGRID) [PMID 33961781]; DNM2 (BioGRID) [PMID 33961781]; DNM3 (BioGRID) [PMID 33961781].
TYROBP interacts with DYM (BioGRID) [PMID 33961781]; ERMP1 (BioGRID) [PMID 33961781]; EXTL2 (BioGRID) [PMID 33961781]; FAM118A (BioGRID) [PMID 33961781]; FAM241B (BioGRID) [PMID 33961781]; GBF1 (BioGRID) [PMID 33961781]; GEMIN4 (BioGRID) [PMID 33961781]; GPAT3 (BioGRID) [PMID 33961781]; GPIHBP1 (BioGRID) [PMID 33961781]; HCCS (BioGRID) [PMID 33961781]; HEATR6 (BioGRID) [PMID 33961781]; HIP1R (BioGRID) [PMID 33961781]; HSDL1 (BioGRID) [PMID 33961781]; INTS4 (BioGRID) [PMID 33961781]; ITGB8 (BioGRID) [PMID 33961781]; KCNN4 (BioGRID) [PMID 33961781]; KIR2DS2 (BioGRID/HPRD) [PMID 9490415, 11169398]; KIR2DS3 (IntAct) [PMID 20890284]; KIR2DS5 (IntAct) [PMID 18624290]; KIR3DS1 (HPRD) [PMID 17301953]; KLRC2 (IntAct/HPRD) [PMID 9655483, 20890284]; KLRC3 (HPRD) [PMID 10201920]; KLRC4 (HPRD) [PMID 12426565]; KLRD1 (HPRD) [PMID 9655483]; KLRK1 (HPRD) [PMID 12426564].
TYROBP interacts with LRBA (BioGRID) [PMID 33961781]; LRRC8A (BioGRID) [PMID 33961781]; MAGT1 (BioGRID) [PMID 33961781]; MRS2 (BioGRID) [PMID 33961781]; MTHFR (BioGRID) [PMID 33961781]; NCR2 (IntAct/BioGRID/HPRD) [PMID 10049942, 14707061]; NOP9 (BioGRID) [PMID 33961781]; ODR4 (BioGRID) [PMID 33961781]; PANX1 (BioGRID) [PMID 33961781]; PARP14 (BioGRID) [PMID 33961781]; PDS5A (BioGRID) [PMID 33961781]; PGAP4 (BioGRID) [PMID 33961781]; RETREG3 (BioGRID) [PMID 33961781]; RNF185 (BioGRID) [PMID 33961781]; SEC62 (BioGRID) [PMID 33961781]; SIGLEC14 (IntAct/HPRD) [PMID 17012248]; SIRPB1 (IntAct/BioGRID/HPRD) [PMID 10604985, 10940905, 15085135]; SLC15A4 (IntAct) [PMID 32433612]; SLC35B2 (BioGRID) [PMID 33961781]; SLC35B4 (IntAct/BioGRID) [PMID 32296183]; SMAD5 (BioGRID) [PMID 33961781]; SYK (IntAct/BioGRID/HPRD) [PMID 9490415, 9830044, 10940905]; TAP2 (BioGRID) [PMID 33961781]; TBC1D9B (BioGRID) [PMID 33961781]; THADA (BioGRID) [PMID 33961781].
TYROBP interacts with TMEM259 (BioGRID) [PMID 33961781]; TMEM86A (IntAct/BioGRID) [PMID 32296183]; TMX1 (BioGRID) [PMID 33961781]; TMX4 (BioGRID) [PMID 33961781]; TNPO3 (BioGRID) [PMID 33961781]; TREM1 (IntAct/BioGRID/HPRD) [PMID 10799849, 11602640]; TREM2 (IntAct/HPRD) [PMID 11602640, 12080485, 15085135, 28490631]; TSPYL1 (BioGRID) [PMID 33961781]; TTI2 (BioGRID) [PMID 33961781]; UBR3 (BioGRID) [PMID 33961781]; UFSP2 (BioGRID) [PMID 33961781]; VANGL1 (BioGRID) [PMID 33961781]; WFS1 (BioGRID) [PMID 33961781]; YME1L1 (BioGRID) [PMID 33961781]; ZAP70 (BioGRID/HPRD) [PMID 9490415]; ZDHHC17 (BioGRID) [PMID 33961781].